Compound: PHENOLSULFONPHTHALEIN
Species: Homo sapiens
Database: Probes & Drugs

Targets (7):
- HIF1A (hypoxia inducible factor 1 subunit alpha): biochemical pActivity 6.7
- CYP1A2 (cytochrome P450 family 1 subfamily A member 2): biochemical pActivity 5.4
- CYP2C9 (cytochrome P450 family 2 subfamily C member 9): biochemical pActivity 5.2
- MEN1 (menin 1): biochemical pActivity 4.7
- LEF: biochemical pActivity 5.6
- LMNA (lamin A/C): biochemical pActivity 4.45
- KMT2A (lysine methyltransferase 2A): biochemical pActivity 4.7
